Organism: Mus musculus
Source: Rat Genome Database disease ontology annotations
Evidence codes: IEP expression pattern; IMP mutant phenotype; ISO sequence orthology

Genes annotated directly (42):
- Abcb11 (ATP-binding cassette, sub-family B member 11): treatment, ISO PMID:27939985
- Agt (angiotensinogen): ISO PMID:17258719
- Ahr (aryl-hydrocarbon receptor): ISO PMID:34082111
- Akt1 (Akt serine/threonine kinase 1): ISO PMID:28089901
- Alb (albumin): severity, ISO PMID:29369844
- App (amyloid beta precursor protein): ISO PMID:36187787
- Atg3 (autophagy related 3): treatment, IEP PMID:36308627
- Atg7 (autophagy related 7): IEP PMID:31090940 | treatment, IEP PMID:36308627
- Becn1 (beclin 1, autophagy related): IEP PMID:31090940
- Ccl2 (C-C motif chemokine ligand 2): IMP PMID:21826694; ISO PMID:24429361 | severity, ISO PMID:10446112
- Ccl3 (C-C motif chemokine ligand 3): severity, ISO PMID:10446112
- Ccl5 (C-C motif chemokine ligand 5): ISO from CTD PMID:12586603 | treatment, ISO PMID:31258651
- Col1a1 (collagen, type I, alpha 1): ISO PMID:1670041
- Cpt1a (carnitine palmitoyltransferase 1a, liver): treatment, ISO PMID:27939985
- Cxcl15 (C-X-C motif chemokine ligand 15): ISO from CTD PMID:26220752
- Cyp7a1 (cytochrome P450, family 7, subfamily a, polypeptide 1): treatment, ISO PMID:27939985
- Ddr1 (discoidin domain receptor family, member 1): disease progression, IEP PMID:33173221 | severity, ISO PMID:33173221
- Fas (Fas cell surface death receptor): treatment, ISO PMID:27939985
- Fgf15 (fibroblast growth factor 15): treatment, ISO PMID:27939985
- Icam1 (intercellular adhesion molecule 1): severity, ISO PMID:1347281
- Il13 (interleukin 13): ISO PMID:16698589
- Il18 (interleukin 18): severity, ISO PMID:15566508
- Il6 (interleukin 6): treatment, ISO PMID:35733194
- Lrp1 (low density lipoprotein receptor-related protein 1): ISO PMID:36187787
- Mir155 (microRNA 155): ameliorates, IMP PMID:31090940
- Mtor (mechanistic target of rapamycin kinase): IEP PMID:31090940
- Nfkb1 (nuclear factor of kappa light polypeptide gene enhancer in B cells 1, p105): treatment, ISO PMID:27939985
- Nfkbia (nuclear factor of kappa light polypeptide gene enhancer in B cells inhibitor, alpha): treatment, ISO PMID:27939985
- Nlrp3 (NLR family, pyrin domain containing 3): treatment, ISO PMID:27939985
- Nqo1 (NAD(P)H dehydrogenase, quinone 1): ISO PMID:34082111
- Nr0b2 (nuclear receptor subfamily 0, group B, member 2): treatment, ISO PMID:27939985
- Nr1h4 (nuclear receptor subfamily 1, group H, member 4): treatment, ISO PMID:27939985
- Ppara (peroxisome proliferator activated receptor alpha): treatment, ISO PMID:27939985
- Sell (selectin, lymphocyte): ISO PMID:9835285 | treatment, ISO PMID:10782906
- Slc10a1 (solute carrier family 10 (sodium/bile acid cotransporter family), member 1): treatment, ISO PMID:27939985
- Sqstm1 (sequestosome 1): IEP PMID:31090940 | treatment, IEP PMID:36308627
- Srebf1 (sterol regulatory element binding transcription factor 1): treatment, ISO PMID:27939985
- Sts (steroid sulfatase): ISO from CTD PMID:26220752
- Sult1e1 (sulfotransferase family 1E, member 1): ISO from CTD PMID:26220752
- Tlr4 (toll-like receptor 4): treatment, ISO PMID:35733194
- Tnf (tumor necrosis factor): ISO from CTD PMID:12586603 | treatment, ISO PMID:27939985; ISO PMID:35733194
- Vwf (Von Willebrand factor): ISO PMID:25715487; ISO PMID:31077821 | disease progression, ISO PMID:33954832 | severity, ISO PMID:33470708

Disease: alcoholic hepatitis
INFLAMMATION of the LIVER due to ALCOHOL ABUSE. It is characterized by NECROSIS of HEPATOCYTES, infiltration by NEUTROPHILS, and deposit of MALLORY BODIES. Depending on its severity, the inflammatory lesion may be reversible or progress to LIVER CIRRHOSIS.
Identifier: DOID:12351
Synonyms: acute alcoholic hepatitis; acute alcoholic liver disease; chronic alcoholic hepatitis
Parent terms: is a alcohol-associated liver disease; is a hepatitis
